# primary coenzyme Q10 deficiency 1

Organism: Drosophila melanogaster
Source: Alliance of Genome Resources disease annotations
Evidence codes: IEA electronic annotation

A primary coenzyme Q10 deficiency that has material basis in an autosomal recessive mutation of the COQ2 gene on chromosome 4q21.22-q21.23.

Associated genes (1):
- Coq2 (Coenzyme Q biosynthesis protein 2): implicated, CEC (P{TRiP.HMC03492}unspecified) PMID:28428331; CEC (P{TRiP.JF02380}unspecified) PMID:28428331 | implicated via orthology, IEA based on COQ2 (Sce); IEA based on COQ2 (Hsa)

Identifier: DOID:0070238
Synonyms: coenzyme Q deficiency 1; COQ10D1; CoQ deficiency 1; primary CoQ10 deficiency 1; ubiquinone deficiency 1
Parent terms: is a coenzyme Q10 deficiency disease
